GLG1 (Saccharomyces cerevisiae): relations recorded in curated interaction databases

GLG1 interacts with CCR4 (BioGRID) [PMID 29158339]; NAB2 (BioGRID) [PMID 19840948].